Organism: Homo sapiens
Source: miEAA, miRPathDB GO Biological process mature

microRNAs (50):
- hsa-miR-17-5p
- hsa-miR-132-3p
- hsa-miR-125b-5p
- hsa-miR-106a-5p
- hsa-miR-130a-3p
- hsa-miR-148a-3p
- hsa-miR-101-3p
- hsa-miR-199a-5p
- hsa-miR-214-3p
- hsa-miR-33a-5p
- hsa-miR-146a-5p
- hsa-miR-218-5p
- hsa-miR-451a
- hsa-miR-34a-5p
- hsa-miR-21-5p
- hsa-miR-155-5p
- hsa-miR-138-5p
- hsa-miR-331-3p
- hsa-miR-126-3p
- hsa-miR-187-3p
- hsa-miR-33b-5p
- hsa-miR-9-5p
- hsa-miR-376c-3p
- hsa-miR-503-3p
- hsa-miR-29b-3p
- hsa-miR-582-5p
- hsa-miR-223-3p
- hsa-miR-15a-5p
- hsa-miR-378a-3p
- hsa-miR-200b-3p
- hsa-miR-320c
- hsa-miR-4254
- hsa-miR-206
- hsa-miR-450a-5p
- hsa-miR-429
- hsa-miR-668-3p
- hsa-miR-200a-3p
- hsa-miR-34b-5p
- hsa-miR-574-3p
- hsa-miR-625-3p
- hsa-miR-22-3p
- hsa-miR-1181
- hsa-miR-142-3p
- hsa-miR-23a-3p
- hsa-miR-29a-3p
- hsa-miR-23b-3p
- hsa-miR-125a-5p
- hsa-miR-221-3p
- hsa-miR-145-5p
- hsa-miR-200c-3p

microRNA set: positive regulation of immune system process
